Organism: Macaca mulatta
Source: Gene Ontology annotations
Aspect: biological process
Evidence codes: IEA electronic annotation

Genes annotated directly (1):
- TGFB1 (transforming growth factor beta 1): involved in, IEA

Further genes annotated to more specific terms (7):
IFNG, PLCG2, MYD88, TLR4, IL17RA, IL17A, CSF2

GO term: regulation of interleukin-23 production
Any process that modulates the frequency, rate, or extent of interleukin-23 production.
Identifier: GO:0032667
Synonyms: regulation of IL-23 biosynthetic process; regulation of IL-23 production
Parent terms: is a regulation of cytokine production
Regulates: regulates interleukin-23 production
Child terms with annotated genes: negative regulation of interleukin-23 production (1); positive regulation of interleukin-23 production (6)
